Organism: Homo sapiens
Source: miEAA, GO Annotations indirect mature

microRNAs (29):
- hsa-miR-10a-5p
- hsa-miR-1224-3p
- hsa-miR-1226-3p
- hsa-miR-124-3p
- hsa-miR-1303
- hsa-miR-1915-5p
- hsa-miR-193b-5p
- hsa-miR-29a-5p
- hsa-miR-3064-5p
- hsa-miR-3116
- hsa-miR-3149
- hsa-miR-3200-3p
- hsa-miR-3622a-3p
- hsa-miR-3622b-3p
- hsa-miR-411-5p
- hsa-miR-4433a-5p
- hsa-miR-4437
- hsa-miR-4662a-5p
- hsa-miR-4674
- hsa-miR-4690-3p
- hsa-miR-483-5p
- hsa-miR-562
- hsa-miR-5685
- hsa-miR-6504-5p
- hsa-miR-661
- hsa-miR-6765-3p
- hsa-miR-6832-5p
- hsa-miR-6872-3p
- hsa-miR-7856-5p

microRNA set: N-terminal peptidyl-serine dimethylation (GO:0035572)
